Organism: Homo sapiens
Source: Harmonizome dataset CORUM Protein Complexes
Set type: protein complex
Association: protein-protein complex associations from curated complexes
Measurement: association by literature curation

Genes (12):
E2F6 RNF2 RING1 EHMT2 MGA EHMT1 PCGF6 YAF2 MAX L3MBTL2 GJB3 TFDP1

Gene set: E2F-6 complex
Link: http://mips.helmholtz-muenchen.de/genre/proj/corum/complexdetails.html?id=1194
